Organism: Homo sapiens
Source: Rat Genome Database disease ontology annotations
Evidence codes: IEP expression pattern; IMP mutant phenotype

Genes annotated directly (4):
- F2 (coagulation factor II, thrombin): IEP PMID:21287673
- MIR155 (microRNA 155): IEP PMID:27468194
- CYP3A5 (cytochrome P450 family 3 subfamily A member 5): IEP PMID:16917230
- TNF (tumor necrosis factor): IMP PMID:11321389

Disease: Pediatric Crohn's Disease
Identifier: DOID:9007153
Synonyms: pediatric onset Crohn's disease
Parent terms: is a Crohn's disease
